# PMC6429193 F1

Organism: Homo sapiens
Source: Enrichr library PFOCR Pathways 2023
Set type: genes read from a pathway figure of a published paper
Resource: https://pfocr.wikipathways.org/

Genes (9):
CDK8, MTOR, EPO, JAK2, PAK1, COIL, PAK2, SRC, OGT

Study: PMC6429193
